Organism: Danio rerio
Source: Alliance of Genome Resources disease annotations
Evidence codes: IEA electronic annotation

Associated genes (4):
- cacna1aa (calcium voltage-gated channel subunit alpha1 Aa): implicated via orthology, IEA based on Cacna1a (Mmu)
- cacna1ab (calcium voltage-gated channel subunit alpha1 Ab): implicated via orthology, IEA based on Cacna1a (Mmu)
- tor1l1 (torsin family 1 like 1): implicated via orthology, IEA based on TOR1A (Hsa)
- tor1l3 (torsin family 1 like 3): implicated via orthology, IEA based on TOR1A (Hsa)

Further genes annotated to more specific terms (4):
- hpca (hippocalcin)
- thap1 (THAP domain containing, apoptosis associated protein 1)
- tor2a (torsin family 2, member A)
- zgc:65894 (zgc:65894)

Disease: generalized dystonia
A dystonia that affects most or all of the body.
Identifier: DOID:0050835
Synonyms: fragments of torsion dystonia; idiopathic familial dystonia; idiopathic non-familial dystonia; symptomatic torsion dystonia
Parent terms: is a dystonia
Child terms with annotated genes: Dystonia Musculorum Deformans (6)
